Gene list: Hypolipoproteinemia
Species: Homo sapiens
Database: Harmonizome dataset DISEASES Curated Gene-Disease Association Evidence Scores 2025
Set type: disease
Association: gene-disease associations by integrating evidence from manual literature curation
Measurement: association by literature curation

Genes (7):
PCSK9 APOB ANGPTL3 APOA1 ABCA1 MTTP LCAT
